Set: GOBP_ORGAN_GROWTH
Species: Homo sapiens
Database: MSigDB 2026.2.Hs, GO biological process
Description: organ growth
Exact source: GO:0035265

Members (112):
EVC, IGF1, MIR208A, STC1, CTDP1, DLL1, ZFPM2, WT1, NLGN4X, LEP, DUSP6, MIR19B1, EDN1, MIR200B, WWC1, SOX9, MIR222, RGS2, TP73, ERBB4, MEIS1, LEPR, NPPA, FES, TBX5,
CTDSPL2, SOD1, ATF2, FGFR3, MEF2C, MIR195, PDLIM5, FBLN5, IGF2, RUNX1, NRG1, POR, NOG, FGF10, PIM1, MIR19A, NOTCH1, BASP1, CCNB1, FGF7, SLC6A4, PSAP, ABL1, OSTN, GLI1,
FGF2, TOMM70, SKI, RARG, LATS1, WWC2, PTEN, MIR548C, TGFBR3, S1PR1, RBP4, MIR199A1, NPR2, FGFR2, ACACB, RBPJ, RGS4, YY1, IER3IP1, MIR199B, KRAS, DDR2, MIR1-1, MIR24-1, MIR590,
TBX2, PROX1, MESP1, CER1, TSKU, CDK1, MIR25, MIR204, GSK3A, SORBS2, MIR23A, G6PD, PPARA, AKAP6, YAP1, PAK1, FOXP1, NDRG4, NPPC, VGLL4, LATS2, TBX20, BMP10, SMO, PRKG1,
TGFB2, CLDN18, BMPR1A, CAV3, KCNK2, DIPK2A, MIR509-1, TGFBR1, WWC3, ADPRHL1, MIR873, GATA4
